Organism: Homo sapiens
Source: miEAA, miRBase Family precursor

microRNAs (12):
- hsa-let-7e
- hsa-let-7f-2
- hsa-mir-98
- hsa-let-7d
- hsa-let-7a-3
- hsa-let-7f-1
- hsa-let-7i
- hsa-let-7b
- hsa-let-7c
- hsa-let-7g
- hsa-let-7a-1
- hsa-let-7a-2

microRNA set: let-7
